TRIM28
Homo sapiens, Enrichr library Transcription Factor PPIs

Set type: proteins that physically interact with the named protein or belong to its complex

Genes (204):
MAGEA2B, UBE2U, MAP1LC3A, TNFRSF10D, CCT2, TRIM24, CEBPB, PAK2, CCT5, CREBBP, CCT8, RBAK, PPP1CB, CHEK2, CBX1, CCDC6, SMARCAD1, PPP4C, DNMT1, IRF1, MEPCE, HLA-C, NR2C2, PON2, TADA2A,
ZWINT, FES, ATM, CDC34, ZNF552, NR0B1, ARF6, HDAC10, STAT3, ZNF133, UBC, TTLL12, MAGED1, UBE2E2, CAND1, ZNF250, MYB, POU5F1, PARP1, RRP1B, NDN, MDM2, UBE2C, CDK2, BRCC3,
SERTAD1, ZNF460, ZNF689, BAHD1, PAX3, POGZ, ESR1, NSMCE3, ZNF331, LARP7, DNMT3B, ZFP42, ZNF74, GABARAPL2, ZNF8, SOCS1, RCN2, NR3C1, CDCA4, PPP1CA, PRKAB1, CUL1, CBX5, HAUS4, IQCB1,
ZNF124, E2F1, IPO8, EMD, BCAR3, SUMO1, KDM1A, HNRNPR, MAP1LC3B, SUMO2, UBE2I, UBE2D1, CALU, TRIM23, COPS5, CHAF1A, TP53, SUMO3, MTA2, ZNF566, ZNF350, NOTCH1, ZNF224, VCAM1, CDK9,
LMNA, ZNF324, CCT7, VEZF1, TRAF6, AIRE, MAGEA6, UBE2L3, WRNIP1, ITGA4, H3-3A, PARP2, UBP1, FN1, PPP4R3B, UBE2D2, CIAO1, CHD3, ZFP57, ERBB4, PRKCD, SPG7, H2AX, HTRA2, UHRF1,
VIM, MAGEA3, ZNF420, ZNF382, ZNF10, SIRT1, YWHAE, APC, CBX3, DDB1, SIN3A, MAGEA2, SMURF1, ZNF496, TOPORS, IRF7, POGK, POLR2E, RCN1, ZNF2, ZNF256, H3C1, ZNF354A, MAGEB2, RPS6KA3,
SNRPD1, CCNA1, RRN3, PPP2R2B, MYC, ENAH, UBE2E1, MAGEE1, MIS12, NR4A1, AMFR, CUL2, UBE2H, RNF4, CUL3, NCOR1, SMARCA4, SMARCC1, NR2C1, NR4A3, YWHAQ, YWHAZ, RUVBL2, CCT3, ARRB2,
C1QBP, TFE3, RPGRIP1L, ZNF140, SERTAD2, E2F3, HDAC1, UBE2D3, HDAC5, ZNF274, ZFP1, VHL, FTH1, UBE2N, IKBKE, PFDN5, STAT1, SKI, E2F4, PCLAF, TRIM6, ZNF197, NANOG, IKBKG, MAGEC2,
WRAP73, SETDB1, PPP1CC, NFE2L2
